Rcan2
Mus musculus, miEAA, miRTarBase mature

microRNAs (8):
mmu-miR-15a-5p, mmu-miR-1950, mmu-miR-324-5p, mmu-miR-345-3p, mmu-miR-3473c, mmu-miR-377-3p, mmu-miR-5101, mmu-miR-9-5p
